Organism: Homo sapiens
Source: BloodGen3 blood transcription modules
Method: co-expression across 16 blood transcriptome conditions

Genes (13):
- OLFM4 (olfactomedin 4)
- ELANE (elastase, neutrophil expressed)
- LOC728358
- DEFA3 (defensin alpha 3)
- CEACAM6 (CEA cell adhesion molecule 6)
- CTSG (cathepsin G)
- LOC653600
- DEFA4 (defensin alpha 4)
- CEACAM8 (CEA cell adhesion molecule 8)
- DEFA1 (defensin alpha 1)
- LTF (lactotransferrin)
- BPI (bactericidal permeability increasing protein)
- MPO (myeloperoxidase)

Module: M10.4 Neutrophil activation
Module aggregate: A38
